Organism: Gallus gallus
Source: Gene Ontology annotations
Aspect: biological process
Evidence codes: NAS non-traceable author statement

Genes annotated directly (2):
- BMP4 (bone morphogenetic protein 4): involved in, NAS PMID:11336495
- SHH (sonic hedgehog): involved in, NAS PMID:11336495

GO term: polarity specification of dorsal/ventral axis
Any process resulting in the establishment of polarity along the dorsal/ventral axis.
Identifier: GO:0009951
Synonyms: polarity specification of dorsal-ventral axis; polarity specification of dorsoventral axis
Parent terms: is a specification of axis polarity; part of dorsal/ventral axis specification
